Organism: Bos taurus
Source: Gene Ontology annotations
Aspect: biological process
Evidence codes: IEA electronic annotation

Genes annotated directly (1):
- ALOX5 (arachidonate 5-lipoxygenase): involved in, IEA

GO term: leukotriene A4 biosynthetic process
The chemical reactions and pathways resulting in the formation of leukotriene A4.
Identifier: GO:1901753
Synonyms: eoxin A4 biosynthesis; leukotriene A4 anabolism; leukotriene A4 biosynthesis; leukotriene A4 formation; leukotriene A4 synthesis; LTA4 biosynthesis
Parent terms: is a leukotriene biosynthetic process; is a long-chain fatty acid biosynthetic process; is a ether biosynthetic process; is a fatty acid derivative biosynthetic process; is a leukotriene A4 metabolic process
